GO term: phenylalanine-tRNA ligase complex
Species: Canis lupus familiaris
Database: Gene Ontology annotations
Description: An enzyme complex that catalyzes the ligation of phenylalanine to tRNA(Phe), forming L-phenylalanyl-tRNA(Phe).
Identifier: GO:0009328
Parent terms: is a catalytic complex; part of cytoplasm
Aspect: cellular component
Evidence codes: IBA biological aspect of ancestor; IEA electronic annotation

Genes annotated directly (4):
- A0A8I3NA09: part of, IEA
- A0A8I3RZY9: part of, IEA
- FARSA (phenylalanyl-tRNA synthetase subunit alpha): part of, IEA
- LOC119881735 (phenylalanine--tRNA ligase beta subunit): part of, IBA; IEA
